microRNA set: GO0030207 chondroitin sulfate catabolic process
Species: Homo sapiens
Database: miEAA, miRWalk GO mature

microRNAs (15):
hsa-miR-92a-3p, hsa-miR-133a-3p, hsa-miR-615-3p, hsa-miR-16-5p, hsa-miR-25-3p, hsa-miR-335-5p, hsa-miR-9-5p, hsa-miR-3691-5p, hsa-miR-181a-5p, hsa-miR-26b-5p, hsa-miR-122-5p, hsa-miR-342-3p, hsa-miR-224-5p, hsa-miR-124-3p, hsa-miR-941
